Structure: heart (part 9 of 12)
Species: Mus musculus
Database: Alliance of Genome Resources curated wild-type expression
Identifier: EMAPA:16105
Parent terms: is a organ; part of cardiovascular system; part of heart and pericardium
Child terms with annotated genes: cardiogenic plate (55); heart mesentery (34); primitive heart tube (579); sinus venosus (91); bulbus cordis (61); common atrial chamber (143); outflow tract (396); primitive ventricle (321); atrioventricular canal (202); heart atrium (1369); bulboventricular groove (4); endocardial cushion (222); heart ventricle (1559); bulboventricular region (14); bulbar cushion (11); endocardial tissue (62); heart valve (393); aortic sinus (1); endocardial tube (77); endocardial lining (261); cardiac jelly (12); cardiac muscle tissue (631); coronary vascular plexus (6); heart blood vessel (71); heart septum (148); impulse conducting system (40); heart mesenchyme (37); cardiac fibrous skeleton (1); cardiac interstitium (8); heart valve primordium (9); heart endothelium (29); secondary heart field (74); heart apex (21); primary heart field (14); heart trabecula (119); atrioventricular sulcus (10)
Aspect: anatomical structure
Further genes annotated only to more specific terms: 370

Genes expressed here, continued:
- Pias4: (TS28, RT-PCR) PMID:10854042
- Pibf1: (TS28, knock-in reporter) PMID:24194600
- Picalm: (TS28, western) PMID:25552701; (TS27, RT-PCR) PMID:21379568; 2 more
- Piezo1: (TS28, RT-PCR) PMID:24958852
- Piga: (TS19, RNA in situ) PMID:31232685
- Pigh: (TS28, knock-in reporter) PMID:24194600
- Pigk: (TS22, RNA in situ) PMID:14681479
- Pigo: (TS28, knock-in reporter) PMID:24194600
- Pigp: (TS17, RNA in situ) PMID:12466854; (TS28, RT-PCR) PMID:12466854
- Pigq: (TS28, knock-in reporter) PMID:24194600
- Pik3c3: (TS22, RNA in situ) PMID:14681479
- Pik3cb: (TS28, northern) PMID:11919689
- Pik3ip1: (TS28, northern) PMID:17475214
- Pik3r1: (TS28, northern) PMID:7542745
- Pik3r2: (TS28, northern) PMID:7542745
- Pik3r3: (TS28, northern) PMID:7542745
- Pim1: (TS28, northern) PMID:9294606; (TS28, northern) PMID:15199164
- Pim2: (TS28, northern) PMID:9294606; (TS28, northern) PMID:15199164
- Pim3: (TS28, northern) PMID:15199164
- Pimreg: (TS28, northern) PMID:19383357
- Pink1: (TS28, knock-in reporter) PMID:24194600; (TS28, northern) PMID:20068297
- Pink1os: (TS28, northern) PMID:20068297
- Pip4k2c: (TS28, knock-in reporter) PMID:24194600
- Pip5k1a: (TS22, RNA in situ) PMID:14681479
- Pip5k1c: (TS28, knock-in reporter) PMID:24194600; (TS22, immunohistochemistry) PMID:38275211; 1 more
- Pisd (phosphatidylserine decarboxylase): (TS22, RNA in situ) PMID:14681479
- Pitpnc1: (TS28, RT-PCR) PMID:12562526
- Pitpnm1: (TS28, western) PMID:9245688; (TS28, northern) PMID:9245688
- Pitrm1: (TS28, RT-PCR) PMID:19877269
- Pitx1: (TS22, RNA in situ) PMID:14681479
- Pitx2: (TS21, RNA in situ) PMID:15750185; (TS27, RT-PCR) PMID:25896281; 27 more
- Pitx3: (TS28, knock-in reporter) PMID:24194600
- Pkd1: (TS17, knock-in reporter) PMID:11593033; (TS28, knock-in reporter) PMID:24194600; 1 more
- Pkd2: (TS28, immunohistochemistry) PMID:10409293; (TS28, western) PMID:10409293
- Pkd2l2: (TS28, knock-in reporter) PMID:24194600; (TS28, RT-PCR)
- Pkdcc: (TS17, RNA in situ) PMID:26238476; (TS28, northern) PMID:19097194
- Pkhd1: (TS28, northern) PMID:12191969; (TS28, western) PMID:14983006
- Pkia: (TS22, RNA in situ) PMID:14681479; (TS28, RT-PCR)
- Pklr: (TS25, RT-PCR) PMID:27215380; (TS22, RNA in situ) PMID:17626619; 1 more
- Pkm (pyruvate kinase, muscle): (TS26, western) PMID:36322626; (TS28, immunohistochemistry) PMID:36322626; 5 more
- Pkn2: (TS28, northern) PMID:8910519
- Pkn3: (TS28, knock-in reporter) PMID:24194600
- Pknox1: (TS17, immunohistochemistry) PMID:10381567; (TS28, western) PMID:10381567; 2 more
- Pknox2: (TS28, northern) PMID:12412021; (TS17, immunohistochemistry) PMID:12412021
- Pkp1: (TS22, RT-PCR) PMID:27015268
- Pkp4: (TS28, knock-in reporter) PMID:24194600
- Pla2g12a: (TS22, RNA in situ) PMID:14681479; (TS28, RT-PCR) PMID:11278438
- Pla2g2a: (TS28, northern) PMID:11313018
- Pla2g2c: (TS28, RT-PCR)
- Pla2g2d: (TS28, northern) PMID:10531313
- Pla2g2e: (TS28, northern) PMID:10531313
- Pla2g2f: (TS22, RNA in situ) PMID:14681479
- Pla2g4a: (TS28, northern) PMID:11313018; (TS22, RNA in situ) PMID:14681479
- Pla2g4e: (TS22, RNA in situ) PMID:14681479
- Pla2g5: (TS28, northern) PMID:10531313
- Pla2g7: (TS22, RNA in situ) PMID:14681479; (TS22, RT-PCR) PMID:19164599; 2 more
- Plac1 (placental specific protein 1): (TS23, RT-PCR) PMID:24014101
- Plag1: (TS28, RT-PCR) PMID:15606491
- Plagl1 (pleiomorphic adenoma gene-like 1): (TS15, RNA in situ) PMID:11578877; (TS28, northern) PMID:10757814; 11 more
- Plau: (TS22, RNA in situ) PMID:14681479
- Plcb1: (TS28, RT-PCR); (TS22, RNA in situ) PMID:14681479
- Plcb3: (TS22, RNA in situ) PMID:14681479
- Plcb4: (TS22, RNA in situ) PMID:14681479
- Plcd1: (TS23, RNA in situ) PMID:21267068; (TS22, RNA in situ) PMID:14681479
- Plcd3: (TS22, RNA in situ) PMID:14681479
- Plce1: (TS28, RT-PCR) PMID:11146508
- Plcg1: (TS28, RT-PCR); (TS27, western) PMID:19056831; 1 more
- Plcg2: (TS27, western) PMID:19056831; (TS26, RT-PCR) PMID:39682078; 1 more
- Plcl2: (TS22, RNA in situ) PMID:14681479
- Plcz1: (TS22, RNA in situ) PMID:14681479
- Pld1 (phospholipase D1): (TS28, northern) PMID:9307024
- Pld2: (TS28, northern) PMID:9307024
- Pld3: (TS22, RNA in situ) PMID:14681479
- Plet1: (TS28, RT-PCR) PMID:17302988
- Plin1: (TS28, RT-PCR) PMID:36927960
- Plin2 (perilipin 2): (TS28, RT-PCR) PMID:36927960
- Plin3: (TS28, RT-PCR) PMID:36927960
- Plin4: (TS28, RT-PCR) PMID:36927960
- Plin5: (TS28, RT-PCR) PMID:36927960
- Plk1: (TS27, RT-PCR) PMID:27694478; (TS28, western) PMID:21772266; 1 more
- Plk2: (TS26, RT-PCR) PMID:28698371
- Plk3: (TS28, RT-PCR) PMID:21574244
- Pln: (TS28, western) PMID:15253893; (TS28, western) PMID:25332179; 10 more
- Plod1: (TS28, RT-PCR) PMID:11157981; (TS22, RNA in situ) PMID:14681479
- Plod2: (TS22, RNA in situ) PMID:14681479; (TS28, RT-PCR) PMID:11157981; 2 more
- Plp1: (TS28, RT-PCR) PMID:11746780; (TS28, RT-PCR) PMID:9253653; 1 more
- Plpp1 (phospholipid phosphatase 1): (TS22, RNA in situ) PMID:14681479
- Plpp3 (phospholipid phosphatase 3): (TS14, knock-in reporter) PMID:19123136; (TS18, knock-in reporter) PMID:19123136; 1 more
- Plpp7: (TS28, RT-PCR) PMID:33514739
- Plppr1: (TS17, RNA in situ) PMID:26238476
- Plrg1 (pleiotropic regulator 1): (TS28, northern) PMID:19307306
- Pltp: (TS28, RT-PCR) PMID:15832314
- Plut: (TS28, RT-PCR) PMID:23040067
- Plvap: (TS28, northern) PMID:11401446; (TS15, immunohistochemistry) PMID:31813956; 1 more
- Plxdc2: (TS19, knock-in reporter) PMID:17280871
- Plxna1: (TS27, northern) PMID:8806667
- Plxna2: (TS19, RNA in situ) PMID:11688557; (TS20, RNA in situ) PMID:11688557
- Plxna3: (TS22, RNA in situ) PMID:14681479
- Plxnb1: (TS22, RNA in situ) PMID:14681479
- Plxnc1 (plexin C1): (TS22, RNA in situ) PMID:14681479
- Plxnd1: (TS20, RT-PCR) PMID:28164238; (TS28, northern) PMID:12412018
- Pmel: (TS22, RNA in situ) PMID:14681479
- Pmepa1: (TS28, knock-in reporter) PMID:24194600
- Pml: (TS28, northern) PMID:8563172; (TS28, RT-PCR)
- Pmpcb: (TS28, knock-in reporter) PMID:24194600
- Pms1 (PMS1 homolog 1, mismatch repair system component): (TS28, northern) PMID:9500552
- Pnliprp1 (pancreatic lipase related protein 1): (TS22, RNA in situ) PMID:14681479
- Pnn (pinin): (TS28, northern) PMID:16427813; (TS21, RNA in situ) PMID:16427813; 8 more
- Pno1 (partner of NOB1 homolog): (TS14, RNA in situ) PMID:23029399
- Pnp: (TS22, RNA in situ) PMID:14681479
- Pnpla1: (TS27, RT-PCR) PMID:36662623
- Pnpla2: (TS28, RT-PCR) PMID:36927960; (TS28, RT-PCR) PMID:39195232; 2 more
- Pnpo: (TS22, RNA in situ) PMID:14681479
- Pnrc1: (TS22, RNA in situ) PMID:14681479
- Podn: (TS28, knock-in reporter) PMID:24194600
- Podxl (podocalyxin-like): (TS28, northern) PMID:15661640
- Pof1b: (TS28, RT-PCR) PMID:17123869
- Pofut2: (TS17, RNA in situ) PMID:12466854; (TS28, RT-PCR) PMID:20637190; 1 more
- Poglut2: (TS28, RT-PCR) PMID:11167020
- Pola2: (TS28, RT-PCR) PMID:28077597; (TS22, RNA in situ) PMID:14681479
- Pold1: (TS22, RNA in situ) PMID:14681479
- Pold2: (TS28, knock-in reporter) PMID:24194600
- Pole2: (TS27, RT-PCR) PMID:27694478; (TS26, RT-PCR) PMID:27694478
- Pole4: (TS22, RNA in situ) PMID:14681479
- Polh: (TS26, RT-PCR) PMID:27694478; (TS28, northern) PMID:10871396; 1 more
- Polk: (TS28, RT-PCR) PMID:11733032; (TS28, northern) PMID:12509270
- Polq: (TS28, RT-PCR) PMID:15542845
- Polr1a (polymerase (RNA) I polypeptide A): (TS28, knock-in reporter) PMID:24194600
- Polr1b: (TS22, RNA in situ) PMID:14681479
- Polr1e: (TS22, RNA in situ) PMID:14681479
- Polr1g: (TS28, knock-in reporter) PMID:24194600
- Polr2a: (TS21, western) PMID:18079413; (TS21, immunohistochemistry) PMID:18079413
- Polr2d: (TS22, RNA in situ) PMID:14681479
- Polr2g: (TS17, RNA in situ) PMID:20059953
- Polr2l: (TS22, RNA in situ) PMID:14681479
- Polr3h: (TS22, RNA in situ) PMID:14681479
- Pom121: (TS28, knock-in reporter) PMID:24194600
- Pomc: (TS21, RNA in situ) PMID:29316344; (TS21, immunohistochemistry) PMID:29316344
- Pomt1: (TS28, western) PMID:17456771; (TS21, RNA in situ) PMID:17456771; 1 more
- Pomt2 (protein-O-mannosyltransferase 2): (TS28, northern) PMID:15383666
- Pon1: (TS28, RT-PCR)
- Pon2: (TS28, RT-PCR); (TS28, knock-in reporter) PMID:24194600
- Pon3 (paraoxonase 3): (TS28, RT-PCR)
- Popdc1: (TS28, western) PMID:16538658; (TS28, northern) PMID:10882522
- Popdc2: (TS25, RNA in situ) PMID:18189275; (TS27, RT-PCR) PMID:40602408; 23 more
- Popdc3: (TS28, northern) PMID:10882522
- Por: (TS25, RT-PCR) PMID:10633870; (TS22, RNA in situ) PMID:14681479
- Porcn: (TS28, RT-PCR) PMID:10866835; (TS28, RNase protection) PMID:10866835
- Postn (periostin, osteoblast specific factor): (TS26, RT-PCR) PMID:20551517; (TS26, western) PMID:20551517; 33 more
- Pot1a: (TS24, RT-PCR) PMID:28437249; (TS26, RT-PCR) PMID:28437249; 7 more
- Pot1b (protection of telomeres 1B): (TS16, RT-PCR) PMID:28437249; (TS24, RT-PCR) PMID:28437249; 7 more
- Pou2af1: (TS28, RT-PCR); (TS17, RNA in situ) PMID:20059953
- Pou2f1: (TS28, RNase protection) PMID:8441632
- Pou3f1: (TS17, RNA in situ) PMID:20059953; (TS17, RNA in situ) PMID:24146773; 3 more
- Pou3f4 (POU domain, class 3, transcription factor 4): (TS19, RNA in situ) PMID:24146773; (TS19, RNA in situ) PMID:20059953
- Pou5f1: (TS28, northern) PMID:12787504; (TS28, RT-PCR) PMID:12787504; 1 more
- Ppa1 (pyrophosphatase (inorganic) 1): (TS22, RNA in situ) PMID:14681479
- Ppan: (TS28, RT-PCR) PMID:35554497
- Ppara: (TS28, RT-PCR) PMID:22154759; (TS28, RT-PCR) PMID:32212902; 14 more
- Ppard (peroxisome proliferator activator receptor delta): (TS27, RT-PCR) PMID:22154759; (TS27, RT-PCR) PMID:32212902; 8 more
- Pparg: (TS28, RT-PCR) PMID:22154759; (TS28, RT-PCR) PMID:23840343; 4 more
- Ppargc1a: (TS17, RNA in situ) PMID:20059953; (TS27, northern) PMID:11018072; 12 more
- Ppargc1b: (TS15, RT-PCR) PMID:34029594; (TS28, RT-PCR) PMID:27166947
- Ppfia1: (TS28, western) PMID:21618221
- Ppfibp1: (TS22, RT-PCR) PMID:19075228; (TS28, RT-PCR) PMID:19075228
- Ppfibp2: (TS28, northern) PMID:9199242; (TS28, RT-PCR) PMID:9199242
- Ppia: (TS28, northern) PMID:9559670; (TS28, RT-PCR) PMID:17611540
- Ppip5k2: (TS28, knock-in reporter) PMID:24194600
- Ppm1a: (TS28, northern) PMID:12151101
- Ppm1b: (TS28, western) PMID:17499977
- Ppm1d: (TS28, RT-PCR) PMID:10756097
- Ppm1e: (TS28, RT-PCR) PMID:31202927
- Ppm1f: (TS28, RT-PCR)
- Ppm1g: (TS28, RT-PCR); (TS28, northern) PMID:8649829; 2 more
- Ppm1k: (TS28, western) PMID:22589535; (TS28, RT-PCR) PMID:22589535
- Ppm1m: (TS28, northern) PMID:14654243
- Ppox: (TS28, RT-PCR); (TS22, RNA in situ) PMID:14681479
- Ppp1r11: (TS28, RT-PCR) PMID:17342733; (TS28, northern) PMID:17342733
- Ppp1r12a: (TS20, western) PMID:32511952; (TS22, western) PMID:32511952
- Ppp1r13l: (TS28, immunohistochemistry) PMID:37284462
- Ppp1r14a: (TS25, immunohistochemistry) PMID:19437030; (TS16, immunohistochemistry) PMID:19437030
- Ppp1r14b: (TS28, RNA in situ) PMID:8670283; (TS28, northern) PMID:8670283; 2 more
- Ppp1r14c: (TS14, RT-PCR) PMID:17286962; (TS16, RNA in situ) PMID:17286962
- Ppp1r15a: (TS27, western) PMID:38266827; (TS21, western) PMID:38266827; 2 more
- Ppp1r16b: (TS17, RNA in situ) PMID:20059953; (TS28, northern) PMID:12638124
- Ppp1r17: (TS24, RNA in situ) PMID:36071107
- Ppp1r1a: (TS23, immunohistochemistry) PMID:10960791; (TS22, immunohistochemistry) PMID:10960791; 7 more
- Ppp1r2: (TS16, RT-PCR) PMID:15778864; (TS17, RNA in situ) PMID:26238476
- Ppp1r26: (TS28, knock-in reporter) PMID:24194600
- Ppp1r35: (TS13, knock-in reporter) PMID:32628936; (TS15, knock-in reporter) PMID:32628936; 1 more
- Ppp1r3b: (TS28, RT-PCR) PMID:16949035; (TS28, northern) PMID:16949035
- Ppp1r3g: (TS28, RT-PCR) PMID:31202927
- Ppp1r9a: (TS22, RT-PCR) PMID:20168089; (TS28, northern) PMID:12840045
- Ppp1r9b: (TS28, knock-in reporter) PMID:24194600
- Ppp2ca: (TS28, western) PMID:17499977
- Ppp2cb (protein phosphatase 2 (formerly 2A), catalytic subunit, beta isoform): (TS28, knock-in reporter) PMID:24194600
- Ppp2r3a: (TS28, northern) PMID:18715506
- Ppp2r3d: (TS28, northern) PMID:18715506; (TS28, northern) PMID:9927208
- Ppp2r5a: (TS28, northern) PMID:15095873
- Ppp2r5b (protein phosphatase 2, regulatory subunit B', beta): (TS28, northern) PMID:15095873
- Ppp2r5c: (TS27, RT-PCR) PMID:16309881; (TS28, RT-PCR) PMID:24425002; 2 more
- Ppp2r5d: (TS28, northern) PMID:15095873
- Ppp2r5e: (TS28, northern) PMID:15095873
- Ppp3ca: (TS27, RT-PCR) PMID:19075228; (TS28, western) PMID:12515860; 6 more
- Ppp3cb: (TS21, RT-PCR) PMID:17198697; (TS24, RT-PCR) PMID:17198697
- Ppp3r1 (protein phosphatase 3, regulatory subunit B, alpha isoform (calcineurin B, type I)): (TS24, RT-PCR) PMID:17198697; (TS21, RT-PCR) PMID:17198697
- Ppp3r2: (TS24, RT-PCR) PMID:17198697; (TS21, RT-PCR) PMID:17198697
- Ppp4r3a: (TS28, RT-PCR) PMID:17540781
- Ppp6r2: (TS28, knock-in reporter) PMID:24194600
- Ppt1: (TS22, RNA in situ) PMID:14681479
- Ppt2: (TS28, knock-in reporter) PMID:24194600
- Pptc7: (TS28, knock-in reporter) PMID:24194600; (TS26, western) PMID:40025034
- Pqbp1: (TS26, western) PMID:16190883; (TS28, western) PMID:16190883
- Prc1: (TS22, RNA in situ) PMID:14681479
- Prcc (papillary renal cell carcinoma (translocation-associated)): (TS28, northern) PMID:11435707
- Prdm10: (TS28, RT-PCR) PMID:20132732
- Prdm14: (TS28, RT-PCR) PMID:19043588
- Prdm15: (TS28, RT-PCR) PMID:12466854
- Prdm16: (TS19, RNA in situ) PMID:19853285; (TS22, northern) PMID:17467076
- Prdm4: (TS28, northern) PMID:23918801; (TS28, knock-in reporter) PMID:24194600
- Prdm6: (TS13, RNA in situ) PMID:17662997; (TS23, RNA in situ) PMID:16537907; 4 more
- Prdx1: (TS22, RNA in situ) PMID:14681479
- Prdx2: (TS28, RT-PCR); (TS22, RNA in situ) PMID:14681479
- Prdx3: (TS27, western) PMID:38266827; (TS22, RNA in situ) PMID:14681479; 3 more
- Prdx5: (TS28, western) PMID:10753630; (TS28, northern) PMID:10753630
- Prelid1: (TS28, northern) PMID:22666421
- Prelid2: (TS23, RT-PCR) PMID:19847657; (TS20, RT-PCR) PMID:19847657; 4 more
- Prelp: (TS28, northern) PMID:11731272
- Prickle1: (TS28, RT-PCR) PMID:17868671
- Prickle2: (TS28, RT-PCR) PMID:17868671
- Prim1: (TS22, RNA in situ) PMID:14681479
- Primpol: (TS28, knock-in reporter) PMID:24194600
- Prkaa1: (TS23, western) PMID:42090289; (TS27, western) PMID:25505152; 7 more
- Prkaa2: (TS15, RNA in situ) PMID:28351867; (TS19, western) PMID:33913477; 14 more
- Prkab1: (TS28, knock-in reporter) PMID:24194600; (TS20, knock-in reporter) PMID:24194600
- Prkab2 (protein kinase, AMP-activated, beta 2 non-catalytic subunit): (TS28, knock-in reporter) PMID:24194600
- Prkaca (protein kinase, cAMP dependent, catalytic, alpha): (TS22, RNA in situ) PMID:14681479; (TS22, RNA in situ) PMID:2619996; 6 more
- Prkacb: (TS27, RT-PCR) PMID:17557924; (TS28, RT-PCR); 2 more
- Prkag1: (TS21, RT-PCR) PMID:22683324; (TS24, RT-PCR) PMID:22683324; 4 more
- Prkag2: (TS24, RT-PCR) PMID:22683324; (TS27, RT-PCR) PMID:22683324; 7 more
- Prkag3: (TS19, immunohistochemistry) PMID:22683324; (TS24, RT-PCR) PMID:22683324; 5 more
- Prkar1a: (TS28, northern) PMID:7775586; (TS17, RNA in situ) PMID:20059953; 1 more
- Prkar1b: (TS28, RT-PCR); (TS22, RNA in situ) PMID:14681479
- Prkar2a: (TS28, RT-PCR); (TS22, RNA in situ) PMID:2619996; 1 more
- Prkca (protein kinase C, alpha): (TS22, RNA in situ) PMID:14681479; (TS28, RT-PCR)
- Prkcd: (TS28, RT-PCR); (TS15, immunohistochemistry) PMID:23305608
- Prkce: (TS21, immunohistochemistry) PMID:23639204; (TS15, immunohistochemistry) PMID:23639204
- Prkcg: (TS28, RT-PCR); (TS28, RT-PCR) PMID:18603407
- Prkch: (TS28, RT-PCR)
- Prkci: (TS20, RNA in situ) PMID:16931174; (TS22, RNA in situ) PMID:16931174; 1 more
- Prkcq: (TS28, RT-PCR)
- Prkcsh (protein kinase C substrate 80K-H): (TS28, knock-in reporter) PMID:24194600
- Prkcz (protein kinase C, zeta): (TS22, RNA in situ) PMID:16931174; (TS22, RNA in situ) PMID:14681479; 3 more
- Prkd1: (TS20, RT-PCR) PMID:38419169; (TS28, RT-PCR); 2 more
- Prkd2: (TS20, RT-PCR) PMID:38419169
- Prkd3: (TS20, RT-PCR) PMID:38419169; (TS17, RNA in situ) PMID:16377259
- Prkra: (TS21, RT-PCR) PMID:29467169; (TS21, western) PMID:29467169
- Prkx: (TS15, immunohistochemistry) PMID:15879576; (TS24, immunohistochemistry) PMID:15879576; 4 more
- Prl2b1: (TS23, RNA in situ) PMID:21267068
- Prlr: (TS28, RT-PCR)
- Prmt1: (TS28, RT-PCR) PMID:10848611; (TS15, knock-in reporter) PMID:10848611; 2 more
- Prmt2: (TS22, RNA in situ) PMID:14681479; (TS17, RNA in situ) PMID:12466854; 1 more
- Prmt3: (TS28, RT-PCR) PMID:19362146
- Prmt8: (TS28, RT-PCR) PMID:19362146
- Prnd: (TS28, northern) PMID:10525406
- Prnp: (TS24, immunohistochemistry) PMID:19760599; (TS15, immunohistochemistry) PMID:21858045; 4 more
- Procr: (TS13, knock-in reporter) PMID:35587592; (TS15, knock-in reporter) PMID:35587592
- Prodh: (TS28, RT-PCR) PMID:14614146
- Prodh2: (TS22, RNA in situ) PMID:14681479
- Prok2: (TS28, RT-PCR) PMID:12746324
- Prokr2: (TS28, RT-PCR) PMID:12746324
- Prox1: (TS26, knock-in reporter) PMID:31112709; (TS21, immunohistochemistry) PMID:18816838; 12 more
- Prpf3: (TS28, knock-in reporter) PMID:24194600; (TS23, RT-PCR) PMID:21283520; 1 more
- Prpf31: (TS28, RT-PCR) PMID:21283520; (TS23, RT-PCR) PMID:21283520
- Prpf4: (TS23, RT-PCR) PMID:21283520; (TS28, RT-PCR) PMID:21283520
- Prpf40a: (TS22, RNA in situ) PMID:14681479
- Prpf6: (TS28, knock-in reporter) PMID:24194600
- Prpf8: (TS23, RT-PCR) PMID:21283520; (TS28, RT-PCR) PMID:21283520
- Prps1: (TS25, RT-PCR) PMID:27215380; (TS20, RT-PCR) PMID:35237793
- Prps1l1: (TS25, RT-PCR) PMID:27215380
- Prps2: (TS25, RT-PCR) PMID:27215380
- Prrx1: (TS22, RNA in situ) PMID:14681479; (TS22, RNA in situ) PMID:7577675; 8 more
- Prrx2: (TS22, RNA in situ) PMID:14681479; (TS17, RNA in situ) PMID:1680375; 3 more
- Prss41: (TS28, RT-PCR) PMID:14583634
- Prss50: (TS20, immunohistochemistry) PMID:29842883; (TS22, immunohistochemistry) PMID:29842883
- Psap: (TS22, RNA in situ) PMID:14681479; (TS28, RT-PCR); 2 more
- Psat1 (phosphoserine aminotransferase 1): (TS22, RNA in situ) PMID:14681479; (TS20, RT-PCR) PMID:35237793
- Psd3: (TS28, RT-PCR) PMID:16707115
- Psen1: (TS21, immunohistochemistry) PMID:15254914; (TS28, RT-PCR); 1 more
- Psg17: (TS28, RT-PCR) PMID:8618851
- Pskh1: (TS28, knock-in reporter) PMID:24194600
- Psmc1: (TS28, RT-PCR)
- Psmc3: (TS22, RNA in situ) PMID:14681479
- Psmc5 (protease (prosome, macropain) 26S subunit, ATPase 5): (TS28, northern) PMID:9173976; (TS28, northern) PMID:8598193
- Psmd11: (TS24, RNA in situ) PMID:15226823
- Psmd12: (TS23, RNA in situ) PMID:21267068
- Psmd5 (proteasome (prosome, macropain) 26S subunit, non-ATPase, 5): (TS28, knock-in reporter) PMID:24194600
- Psmd9: (TS28, RT-PCR) PMID:15939374
- Psme2: (TS28, RT-PCR) PMID:11345588
- Psmf1 (proteasome (prosome, macropain) inhibitor subunit 1): (TS20, knock-in reporter) PMID:24194600; (TS28, knock-in reporter) PMID:24194600
- Psmg1: (TS17, RT-PCR) PMID:39085358; (TS28, northern) PMID:10872820; 3 more
- Psph: (TS20, RT-PCR) PMID:35237793
- Pstpip1: (TS28, northern) PMID:10460589; (TS28, northern) PMID:9265651
- Ptbp1: (TS20, knock-in reporter) PMID:21423341; (TS28, northern) PMID:11231079; 9 more
- Ptbp2: (TS28, western) PMID:19075228; (TS28, western) PMID:27791185; 5 more
- Ptcd3: (TS28, knock-in reporter) PMID:24194600
- Ptch1: (TS20, RT-PCR) PMID:24016759; (TS28, northern) PMID:8595881; 3 more
- Ptch2: (TS28, RT-PCR) PMID:9858693; (TS28, RT-PCR); 1 more
- Ptdss1: (TS28, northern) PMID:12361952
- Ptdss2: (TS28, northern) PMID:12361952
- Pten: (TS22, RNA in situ) PMID:14681479; (TS28, western) PMID:20665729; 2 more
- Ptf1a: (TS17, RNA in situ) PMID:20059953
- Ptgds: (TS22, RNA in situ) PMID:14681479
- Ptger1: (TS28, RT-PCR)
- Ptger3: (TS28, RT-PCR)
- Ptgir: (TS28, RT-PCR)
- Ptgis: (TS22, RNA in situ) PMID:14681479; (TS28, RT-PCR) PMID:12745259
- Ptgs1 (prostaglandin-endoperoxide synthase 1): (TS22, RNA in situ) PMID:14681479; (TS26, western) PMID:20236942
- Pth1r: (TS16, RNA in situ) PMID:12586782; (TS22, RNA in situ) PMID:12586782
- Ptk2: (TS28, northern) PMID:1528852; (TS28, RT-PCR); 1 more
- Ptk2b (PTK2 protein tyrosine kinase 2 beta): (TS28, immunohistochemistry) PMID:20737507; (TS28, western) PMID:20737507
- Ptk7: (TS28, northern) PMID:15019986; (TS16, RNA in situ) PMID:15019986
- Ptms: (TS28, knock-in reporter) PMID:24194600
- Ptn: (TS22, immunohistochemistry) PMID:7867507; (TS14, immunohistochemistry) PMID:7867507; 3 more
- Ptndt: (TS28, RT-PCR) PMID:30643194; (TS25, RT-PCR) PMID:30643194
- Ptp4a1: (TS26, RT-PCR) PMID:23555575
- Ptp4a2: (TS26, RT-PCR) PMID:23555575
- Ptp4a3: (TS26, western) PMID:23555575; (TS26, RT-PCR) PMID:23555575; 1 more
- Ptpmt1: (TS24, RT-PCR) PMID:39163918; (TS19, RT-PCR) PMID:36539111; 4 more
- Ptpn11: (TS28, RT-PCR)
- Ptpn13: (TS28, northern) PMID:7832766
- Ptpn14: (TS26, RT-PCR) PMID:28698371; (TS28, knock-in reporter) PMID:24194600
- Ptpn18: (TS28, northern) PMID:8875997; (TS28, RT-PCR)
- Ptpn2: (TS28, northern) PMID:1731319
- Ptpn23: (TS20, knock-in reporter) PMID:19378249; (TS15, knock-in reporter) PMID:19378249
- Ptpn4: (TS28, RT-PCR) PMID:19107198
- Ptpn9: (TS28, northern) PMID:16330817
- Ptpra: (TS17, immunohistochemistry) PMID:8887319; (TS19, immunohistochemistry) PMID:8887319; 6 more
- Ptprb: (TS28, RT-PCR) PMID:10557082; (TS28, northern) PMID:10557082
- Ptprc: (TS20, immunohistochemistry) PMID:22753134; (TS18, immunohistochemistry) PMID:22753134
- Ptprd: (TS22, RNA in situ) PMID:14681479
- Ptprk: (TS26, RNA in situ) PMID:9510027; (TS28, northern) PMID:9510027
- Ptprm: (TS28, knock-in reporter) PMID:12895029; (TS20, RNA in situ) PMID:9510027; 5 more
- Ptpro: (TS28, knock-in reporter); (TS28, northern) PMID:7592997; 1 more
- Ptprs: (TS28, knock-in reporter) PMID:24194600; (TS28, northern) PMID:7529177
- Ptpru: (TS28, northern) PMID:9054423; (TS28, northern) PMID:9272866
- Ptprv: (TS28, northern) PMID:15042706
- Pts: (TS28, knock-in reporter) PMID:24194600
- Pttg1ip: (TS17, RNA in situ) PMID:12466854; (TS28, RT-PCR) PMID:12466854; 1 more
- Pum2: (TS28, northern) PMID:11780640
- Pura: (TS22, RNA in situ) PMID:14681479
- Purb: (TS28, western) PMID:19922871
- Pvalb: (TS28, RT-PCR); (TS22, RNA in situ) PMID:14681479; 1 more
- Pwp2: (TS17, RNA in situ) PMID:12466854
- Pwwp3b (PWWP domain containing 3B): (TS15, RNA in situ) PMID:17462595
- Pwwp4b: (TS28, RT-PCR) PMID:8828036
- Pxdn: (TS28, western) PMID:18929642; (TS17, RNA in situ) PMID:18848646
- Pxn: (TS28, RT-PCR) PMID:9712867; (TS28, western) PMID:9712867
- Pycard: (TS15, RNA in situ) PMID:11139337; (TS28, northern) PMID:11139337
- Pycr1: (TS28, knock-in reporter) PMID:24194600
- Pycr2 (pyrroline-5-carboxylate reductase family, member 2): (TS22, RNA in situ) PMID:14681479
- Pygl: (TS25, RT-PCR) PMID:27215380
- Pygm: (TS23, RNA in situ) PMID:21267068; (TS25, RT-PCR) PMID:27215380
- Pygo1: (TS28, northern) PMID:15234002
- Pygo2 (pygopus 2): (TS28, northern) PMID:15234002
- Pyroxd1: (TS23, knock-in reporter) PMID:41772734; (TS28, western) PMID:41772734
- Qars1: (TS22, RNA in situ) PMID:14681479
- Qdpr: (TS28, western) PMID:25332179; (TS27, western) PMID:25332179
- Qki: (TS13, RNA in situ) PMID:8589716; (TS28, RT-PCR) PMID:41666193; 2 more
- Qrfprl: (TS22, RNA in situ) PMID:14681479
- Qrich1: (TS28, RT-PCR) PMID:30281152
- Qsox1: (TS21, immunohistochemistry) PMID:18034316
- R3hcc1l (R3H domain and coiled-coil containing 1 like): (TS28, knock-in reporter) PMID:24194600
- R3hdm1: (TS28, RT-PCR) PMID:19075228; (TS27, RT-PCR) PMID:19075228; 2 more
- Rab11a: (TS17, RNA in situ) PMID:20059953; (TS28, knock-in reporter) PMID:24194600
- Rab11b: (TS28, RT-PCR) PMID:15112104
- Rab11fip3: (TS22, RT-PCR) PMID:19075228; (TS28, RT-PCR) PMID:19075228; 4 more
- Rab11fip4: (TS17, RT-PCR) PMID:16138909; (TS28, RT-PCR) PMID:17089410; 3 more
- Rab13: (TS21, RNA in situ) PMID:41155247
- Rab18: (TS19, RNA in situ) PMID:20059953; (TS15, RNA in situ) PMID:20059953; 1 more
- Rab20: (TS28, knock-in reporter) PMID:24194600
- Rab23: (TS28, knock-in reporter) PMID:24194600
- Rab24: (TS28, knock-in reporter) PMID:24194600
- Rab27b: (TS28, knock-in reporter) PMID:24194600
- Rab34: (TS28, knock-in reporter) PMID:24194600
- Rab36 (RAB36, member RAS oncogene family): (TS28, knock-in reporter) PMID:24194600
- Rab3ip: (TS28, northern) PMID:7655516; (TS28, knock-in reporter) PMID:24194600
- Rab40c: (TS28, knock-in reporter) PMID:24194600
- Rab4a: (TS28, knock-in reporter) PMID:24194600
- Rab5a: (TS28, immunohistochemistry) PMID:28973536; (TS28, knock-in reporter) PMID:24194600
- Rab5c: (TS28, northern) PMID:8486736
- Rab6b: (TS24, RT-PCR) PMID:20833366
- Rabac1: (TS28, knock-in reporter) PMID:24194600
- Rabgap1l: (TS13, knock-in reporter) PMID:10585558; (TS22, RNA in situ) PMID:10585558; 4 more
- Rabggtb (Rab geranylgeranyl transferase, b subunit): (TS21, RNA in situ) PMID:7544156; (TS20, RNA in situ) PMID:7544156; 2 more
- Rac1: (TS28, western) PMID:11923206; (TS15, immunohistochemistry) PMID:31219639; 4 more
- Rac2: (TS15, immunohistochemistry) PMID:31219639
- Racgap1: (TS20, knock-in reporter) PMID:11287179; (TS28, northern) PMID:11287179
- Rad1: (TS28, knock-in reporter) PMID:24194600; (TS28, northern) PMID:9660799
- Rad21: (TS28, RT-PCR)
- Rad50: (TS28, RT-PCR) PMID:8910585; (TS26, northern) PMID:8910585; 2 more
- Rad51: (TS13, RT-PCR) PMID:24913804; (TS15, RT-PCR) PMID:24913804
- Rad51c: (TS28, northern) PMID:11410366
- Rad51d: (TS28, RT-PCR) PMID:12383505
- Rad54l: (TS26, RT-PCR) PMID:27694478; (TS27, RT-PCR) PMID:27694478
- Raet1a: (TS14, RNA in situ) PMID:8982867
- Raet1b: (TS14, RNA in situ) PMID:8982867
- Raet1c: (TS14, RNA in situ) PMID:8982867
- Raf1 (Raf1 proto-oncogene, serine/threonine kinase): (TS28, northern) PMID:1690378; (TS28, northern) PMID:10704835; 1 more
- Rai1: (TS28, knock-in reporter) PMID:17517686; (TS28, northern) PMID:7476016
- Rala: (TS17, RNA in situ) PMID:11025226
- Ralb: (TS17, RNA in situ) PMID:11025226
- Ralgps2: (TS17, RNA in situ) PMID:26238476
- Ramp1: (TS28, northern) PMID:10854696
- Ramp2 (receptor (calcitonin) activity modifying protein 2): (TS28, northern) PMID:10854696; (TS17, RNA in situ) PMID:26238476
- Ramp3 (receptor (calcitonin) activity modifying protein 3): (TS28, northern) PMID:10854696
- Ran: (TS23, RNA in situ) PMID:20028981; (TS25, RNA in situ) PMID:20028981; 2 more
- Ranbp1: (TS17, RT-PCR) PMID:11804793; (TS28, RT-PCR) PMID:14614146; 2 more
- Ranbp2: (TS28, RT-PCR) PMID:11353387
- Rangap1: (TS28, northern) PMID:8314081
- Rap2b: (TS28, knock-in reporter) PMID:24194600
- Rapgef1: (TS28, RT-PCR) PMID:39141165; (TS28, knock-in reporter) PMID:24194600; 1 more
- Rapgef3: (TS28, RT-PCR) PMID:17557924; (TS27, RT-PCR) PMID:17557924; 1 more
- Rapgef4: (TS26, RT-PCR) PMID:17557924; (TS27, RT-PCR) PMID:17557924; 1 more
- Rapgef5: (TS17, RNA in situ) PMID:31163262; (TS15, RNA in situ) PMID:31163262
- Rapsn: (TS28, knock-in reporter) PMID:24194600
- Rara: (TS22, RNA in situ) PMID:14681479; (TS20, RNA in situ) PMID:1966045; 3 more
- Rarb: (TS28, northern) PMID:2544807; (TS28, northern) PMID:1846599; 1 more
- Rarg (retinoic acid receptor, gamma): (TS13, RNA in situ) PMID:9097025; (TS23, RNA in situ) PMID:21267068; 2 more
- Rasa1: (TS28, knock-in reporter) PMID:24194600
- Rasa3: (TS28, knock-in reporter) PMID:24194600
- Rasd2: (TS28, northern) PMID:15199135
- Rasgrp4: (TS28, RT-PCR) PMID:12817022
- Rasl10b (RAS-like, family 10, member B): (TS15, RNA in situ) PMID:17984325; (TS28, northern) PMID:17984325; 2 more
- Rassf10: (TS23, RT-PCR) PMID:32047266; (TS28, RT-PCR) PMID:32047266; 2 more
- Rassf5: (TS24, RT-PCR) PMID:17198697; (TS21, RT-PCR) PMID:17198697
- Rassf8: (TS23, RNA in situ) PMID:20514026
- Raver1: (TS28, northern) PMID:16051233; (TS28, northern) PMID:18061163; 2 more
- Rax: (TS28, RT-PCR) PMID:15703187
- Rb1: (TS26, western) PMID:28698371; (TS26, western) PMID:8945939; 12 more
- Rb1cc1: (TS19, immunohistochemistry) PMID:15375585
- Rbbp4: (TS22, western) PMID:12376095; (TS28, RNase protection) PMID:7503932
- Rbbp7: (TS22, western) PMID:12376095; (TS28, RNase protection) PMID:7503932
- Rbck1: (TS21, RT-PCR) PMID:20956555
- Rbfox1: (TS20, immunohistochemistry) PMID:11471052; (TS27, western) PMID:19075228; 9 more
- Rbfox2: (TS28, western) PMID:19075228; (TS28, northern) PMID:9185665; 7 more
- Rbks: (TS25, RT-PCR) PMID:27215380
- Rbl1: (TS28, northern) PMID:7490090; (TS28, northern) PMID:8945939; 11 more
- Rbl2: (TS28, knock-in reporter) PMID:24194600; (TS26, western) PMID:8682293; 1 more
- Rbm11: (TS17, RNA in situ) PMID:12466854; (TS28, RT-PCR) PMID:21984414
- Rbm20: (TS24, RT-PCR) PMID:40602408; (TS26, RT-PCR) PMID:38950288
- Rbm22: (TS28, knock-in reporter) PMID:24194600
- Rbm24: (TS19, RNA in situ) PMID:25313962; (TS28, RT-PCR) PMID:25313962; 8 more
- Rbm34: (TS28, knock-in reporter) PMID:24194600
- Rbm38: (TS15, RNA in situ) PMID:20059953; (TS19, RNA in situ) PMID:20059953; 1 more
- Rbm4: (TS22, RNA in situ) PMID:14681479
- Rbm42: (TS28, northern) PMID:19170760
- Rbm4b: (TS28, knock-in reporter) PMID:24194600
- Rbm6: (TS28, northern) PMID:10353602
- Rbms1: (TS28, knock-in reporter) PMID:24194600
- Rbp1: (TS28, northern) PMID:11022035
- Rbp7: (TS28, northern) PMID:11022035; (TS16, RNA in situ) PMID:11022035
- Rbpj: (TS20, western) PMID:30428088; (TS20, RT-PCR) PMID:21633169; 2 more
- Rbpjl (recombination signal binding protein for immunoglobulin kappa J region-like): (TS17, RNA in situ) PMID:20059953
- Rbpms: (TS24, immunohistochemistry) PMID:40602408; (TS27, western) PMID:40602408; 5 more
- Rbpms2: (TS24, immunohistochemistry) PMID:40602408; (TS21, RT-PCR) PMID:17431699; 4 more
- Rcan1: (TS15, RNA in situ) PMID:11231093; (TS17, RNA in situ) PMID:12466854; 9 more
- Rcan2: (TS21, RT-PCR) PMID:17198697; (TS28, northern) PMID:12515860; 2 more
- Rcan3: (TS28, northern) PMID:11080588; (TS28, RT-PCR) PMID:28077597; 2 more
- Rcc1: (TS28, RT-PCR) PMID:8842733
- Rcc2: (TS28, knock-in reporter) PMID:24194600
- Rcor1: (TS21, western) PMID:24652990
- Rcor2: (TS13, RNA in situ) PMID:10734093; (TS19, RNA in situ) PMID:10734093; 2 more
- Rcor3: (TS15, RNA in situ) PMID:20059953; (TS17, RNA in situ) PMID:20059953; 1 more
